Organism: Gallus gallus
Source: Gene Ontology annotations
Aspect: biological process
Evidence codes: IBA biological aspect of ancestor; IEA electronic annotation; IEP expression pattern

Genes annotated directly (3):
- BFSP1 (beaded filament structural protein 1): involved in, IBA
- TMOD1 (tropomodulin 1): involved in, IEA
- WNT7B (Wnt family member 7B): involved in, IEP PMID:16258938

Further genes annotated to more specific terms (3):
- ATF4 (activating transcription factor 4)
- EPHA2 (EPH receptor A2)
- PROX1 (prospero homeobox 1)

GO term: lens fiber cell development
The process whose specific outcome is the progression of a lens fiber cell over time, from its formation to the mature structure. Cell development does not include the steps involved in committing a cell to a lens fiber cell fate. A lens fiber cell is any of the elongated, tightly packed cells that make up the bulk of the mature lens in a camera-type eye.
Identifier: GO:0070307
Synonyms: lens fibre cell development
Parent terms: is a epithelial cell development; part of lens fiber cell differentiation
Child terms with annotated genes: lens fiber cell morphogenesis (3)
